Organism: Homo sapiens
Source: Harmonizome dataset TargetScan Predicted Nonconserved microRNA Targets
Set type: microRNA
Association: target gene-microRNA associations predicted using nonconserved miRNA seed sequences
Measurement: association by computational motif search

Genes (394):
PKP2, BAG5, PIP4P2, CMKLR2, BRINP1, ZNF333, SGK3, RCN2, CUL4B, HPCAL4, CPA2, ARGLU1, LOC401052, PPHLN1, BRAF, C8orf44-SGK3, IFT38, TDRD5, GPATCH2, FLG, MCFD2, FRZB, IVD, WDHD1, METTL4,
UBE2V2, TET1, TASL, ZNF329, CFTR, ZNF536, MIS18A, RWDD3, CFI, PGM3, RIMBP2, CHST9, SKIC3, SLC66A2, WWP1, TMEM242, ARV1, ANKRD13C, RNF170, STEAP2, HEATR5A, SMIM20, POF1B, DPPA3, MAD2L1,
DCLK1, PEX12, DLC1, SORBS1, MIMS2, KIF4A, TMOD2, CXCL11, PPP1R9A, CST8, P2RY1, DNAJC13, EYS, CTCF, ARHGEF28, ITGA6, ELOVL7, PCMTD1, SYT16, CFAP58, SPTSSB, G6PC1, FUBP1, CWF19L2, DIO1,
UBN2, NID1, KRCC1, EYA1, ZNF32, TTC19, ABCB5, TMEM41A, DEPDC4, PRDX3, MAST4, FAM161B, PTK2, TREML4, HTR2A, SWT1, DCLRE1A, RAB11FIP2, GJA9, VCL, PAX3, PRAME, ASPH, LINC02909, SLC22A14,
DMRT2, GTSE1, TRIM38, CCR9, NHLRC3, COMMD9, TMCO1, FAHD1, CMKLR1, ZNF251, RHAG, MSTO1, ARSK, FGFR1, ABCB10, FAM171B, TRAK1, HOXA1, RIOK3, DAB2, ZIC3, NHLRC2, ERRFI1, BICRAL, BCL2L15,
NSMCE3, CEP76, UFL1, NSUN4, RFX5, ALDH1L2, FNIP1, MCOLN2, ZNF674, ZFP62, ZNF410, AUTS2, ARRDC3, AIDA, TSLP, BAAT, SLC25A13, GTPBP3, RMI1, EDEM3, KMT5B, GBX2, SSTR2, EMC7, NRDC,
ROCK2, HDHD2, CRPPA, SLC39A8, MS4A6A, RIPK1, FAM204A, SIK1, ARMCX3, GPATCH2L, GAR1, CNKSR3, DRD1, ARL11, NT5C3A, RIOX2, KCTD8, ZC2HC1A, PIGH, TBX22, RNF169, AMMECR1L, HCRTR1, VMA21, CCN1,
KLHL30, ERI2, CYP27C1, CYP8B1, GRPR, KIF2A, RNF114, CDK13, MEX3C, PPIE, CHST14, CRISP1, ASB16-AS1, ATP2B1, ANKRD1, RECQL5, MPDZ, CLCA2, CYP24A1, EXOC1, NME5, TYROBP, CLDN10, PTPRM, DAPP1,
ENOSF1, CCDC112, VTA1, SMAP2, FAR1, PABPC4, PER3, CXCL14, ATAD2B, CARTPT, PKN2, PRDM10, HBS1L, FUT1, NMT2, TAF5L, LTN1, CACUL1, ACBD5, C22orf46P, CTSS, ALG2, ANGPTL3, CHRDL1, B4GALNT2,
BANK1, CHORDC1, CTSE, CYP4B1, SBNO1, PDP1, ZFP14, PABPN1L, WTAP, HSP90AA1, TENT4A, LRP6, ANK2, SUMO1, NRXN1, RNF14, CASS4, PUS7L, MAP2K6, PNRC2, SCN2B, SENP7, DSC2, ZNF90, PRR23C,
SIRAL2, MIER1, STK40, SEPTIN11, CYBB, CMPK1, ZNF367, ZBTB2, SREK1IP1, ZNF517, PDLIM5, NPLOC4, ETS1, ZDHHC17, ANGPTL5, MS4A14, EGR2, CR2, DTNA, PHACTR2, ZFP36L2, PRPSAP1, SOWAHB, LRRC66, NAAA,
THBD, BBS1, MAGI1, FAM185A, SHISA9, STX16, MMP12, EPHA6, MIA3, SLC35F5, MRPL14, ANKRD20A4P, CPED1, ANKRD20A2P, HSPE1-MOB4, ANKRD20A3P, ANKRD20A1, NEK4, CCDC59, KCNJ1, PRKAR1B, JPT1, MOB4, SAXO4, CBS,
ZNF160, CEP83, TMEM87A, UMPS, PLEKHG2, GLIS3, WIPF2, MYO5C, CSTF2T, IPO7, PANK1, AKAP13, RPS6KA6, EIF2S3, ZC2HC1B, SLAIN1, EID3, C12orf42, GNAT1, C2CD4A, LPAR1, POGLUT1, PPP1R12B, NOLC1, PABIR3,
TBCC, ZNF474, CTSK, DOP1B, MKLN1, SVIL, RAB18, CASP3, DMD, HEG1, RPL22, MARF1, NEBL, ASXL1, HNRNPA3, ABCB7, FAM149B1, ZNF300, SDR42E1, SLC13A1, UCN2, EXOSC5, HTR2C, MXD1, PPARGC1A,
CCNC, QKI, SYNJ2BP, LOC389831, GTPBP10, ZFX, CXCL8, CCNG1, NAA25, DNAJC25-GNG10, GNG10, KLF10, PLPP6, CLEC16A, TSEN2, MIP, TAL1, FNDC3B, UNC5C, TTC8, PTGS2, TAF1D, SPATA6L, MASTL, CD2BP2,
SLC18A2, SLC16A6, COG6, BRWD1, DGUOK, BDH1, GABRB2, ATP2B4, PLEKHG7, DNM3, RBM41, C6, GOLGA7, VCPKMT, KRT20, HUNK, ZNF530, MAP4K3, CUL3

Gene set: hsa-miR-3977
Link: http://www.targetscan.org/cgi-bin/targetscan/vert_70/targetscan.cgi?mirg=hsa-miR-3977
